Organism: Mus musculus
Source: Mouse Genome Informatics, Mammalian Phenotype annotations of single-gene genotypes

Genes whose perturbation gives this phenotype (21):
- Cyp24a1 (cytochrome P450, family 24, subfamily a, polypeptide 1): Cyp24a1<tm1Star>/Cyp24a1<tm1Star> PMID:10875271
- Slc26a1 (solute carrier family 26 (sulfate transporter), member 1): Slc26a1<tm1Mark>/Slc26a1<tm1Mark> PMID:20160351
- Gprc6a (G protein-coupled receptor, family C, group 6, member A): Gprc6a<tm1Ldq>/Gprc6a<tm1Ldq> PMID:19050760
- Slc34a1 (solute carrier family 34 (sodium phosphate), member 1): Slc34a1<tm1Hten>/Slc34a1<tm1Hten> PMID:9560283
- Slc34a2 (solute carrier family 34 (sodium phosphate), member 2): Slc34a2<tm1Sega>/Slc34a2<+> PMID:21816756
- Slc12a1 (solute carrier family 12, member 1): Slc12a1<tm1Tkh>/Slc12a1<tm1Tkh> PMID:10779555; Slc12a1<urehr3>/Slc12a1<urehr3> PMID:20219826
- Cldn16 (claudin 16): Cldn16<tm1.1Dmu>/Cldn16<tm1.1Dmu> PMID:20147368
- Cldn4 (claudin 4): Cldn4<tm1.1Yham>/Cldn4<tm1.1Yham> PMID:23284964
- Akr1b1 (aldo-keto reductase family 1 member B): Akr1b1<tm1Tona>/Akr1b1<tm1Tona> PMID:11032718
- Clcn5 (chloride channel, voltage-sensitive 5): Clcn5<tm1Gug>/Y PMID:11115837; Clcn5<tm2.1Tjj>/Y PMID:20430975; Clcn5<tm1Tjj>/Y PMID:20430975
- Slc4a1 (solute carrier family 4 (anion exchanger), member 1): Slc4a1<tm1Llp>/Slc4a1<tm1Llp> PMID:17409310
- Vdr (vitamin D (1,25-dihydroxyvitamin D3) receptor): Vdr<tm1Rge>/Vdr<tm1Rge> PMID:12089348
- Gcm2 (glial cells missing homolog 2): Gcm2<tm1Kry>/Gcm2<tm1Kry> PMID:10910362
- Slc34a3 (solute carrier family 34 (sodium phosphate), member 3): Slc34a3<tm1Kimi>/Slc34a3<tm1Kimi> PMID:19056871
- Cav1 (caveolin 1, caveolae protein): Cav1<tm1Tt>/Cav1<tm1Tt> PMID:12651616
- Slc4a4 (solute carrier family 4 (anion exchanger), member 4): Slc4a4<tm1.1Slin>/Slc4a4<tm1.1Slin> PMID:21228764
- Mmut (methylmalonyl-Coenzyme A mutase): Mmut<tm1Pai>/Mmut<tm1.1Mrb> PMID:27519416
- Trpv5 (transient receptor potential cation channel, subfamily V, member 5): Trpv5<tm1Bind>/Trpv5<tm1Bind> PMID:14679186; Trpv5<Hcalc1>/Trpv5<+> PMID:23383183; Trpv5<Hcalc1>/Trpv5<Hcalc1> PMID:23383183
- Cldn2 (claudin 2): Cldn2<tm1Muto>/Cldn2<tm1Muto> PMID:20385797
- Umod (uromodulin): Umod<tm1Xrw>/Umod<tm1Xrw> PMID:20591941; Umod<Urehd1>/Umod<+> PMID:23748428; Umod<tm1.1Rvt>/Umod<+> PMID:28325753; 1 more
- Kctd1 (potassium channel tetramerisation domain containing 1): Kctd1<Mhdahst014>/Kctd1<+> PMID:28818080

Phenotype: increased urine calcium level
abnormally large amounts of calcium in the urine
Identifier: MP:0005441
Synonyms: hypercalcinuria; hypercalciuria; hypercalcuria
Parent terms: is a abnormal urine calcium level; is a increased calcium level
